# ARNT (aryl hydrocarbon receptor nuclear translocator)

Organism: Homo sapiens
Source: ChEA3 tissue library, ovary
Content: genes co-expressed with the factor in samples of this tissue

Co-expressed genes (300):
CIMIP4, TLX1, TCF3P1, RP3-400B16.2, MRM3P1, PARD6G, KRTAP1-4, MESTP1, AKR1B1P8, RP11-141C7.3, RP11-93I21.2, SPDYE13, EVA1C, RP1-228H13.2, AC138649.1, GGT3P, AC010642.2, HTR6, RP1-130G2.1, AC010646.3, GARIN1B, SLC29A4P1, RP1-20N18.10, CRHBP, FAM209A,
RNF151, TMEM190, HSD17B3, FLT4, RP1-161N10.1, TUBA3D, OR52E3P, GRPEL2P3, CYP4F32P, ZBED1P1, TMEM174, ESPNP, POM121L7P, KCNJ18, TLR12P, GSTM5, CYP11B2, PLXNA3, SLC6A16, HACE1, DAND5, RP11-430H12.2, ERHP2, HSPA2, RP11-444C12.1,
CYP2R1, RP11-395P16.1, SLC46A1, OR2AE1, ZNF223, NSRP1P1, ANKRD35, OR2A4, RP11-457M11.6, RP11-727F15.14, RP11-56P9.5, RP11-109L13.1, SPATA31B1P, DDX3P1, RPL19P14, SLC16A7, STK11IP, CXorf51A, PBX4, DNAI7, AVPR1B, DNAJC19P1, USP17L15, ISOC2, BTNL2,
CAMK2A, LRIT1, RP11-321N4.5, CALHM1, TPM3P6, PRKCD, CTC-518B2.8, TNFSF12-TNFSF13, RP11-206L10.8, SSH3, OR7E5P, KCNQ4, XXBAC-BPG32J3.22, LRRC77P, ACD, C10orf120, BRD10, OR2W3, RP11-505O17.1, SLC8A2, OR10J7P, SCFD2, OR51S1, GRM1, ZMAT3,
ZBTB7C, RP11-195F19.5, CYP4Z2P, SUB1P3, RP11-184C23.4, RPSAP65, GSTA11P, OR7E22P, CBFA2T2, SLC7A3, C3orf80, MDH1B, IL10RB, TEX47, LLNLF-176F2.1, C19orf44, REXO1L12P, GAGE12E, THUMPD2, GUSBP9, RP11-812E19.5, ABCD1P5, CNR2, PCCA, RP3-461F17.2,
DCST1, RP11-175B9.2, RPL36P20, RP11-144M17.1, STARD9, IZUMO1R, SENP1, LAG3, CA4, ABI3BP, OR7E23P, BLNK, LRRC10, AC009237.8, ZNF575, AC022210.2, RPL31P20, RP13-565O16.2, CLDN23, RP11-151G12.2, PTCHD3P3, LHFPL6, DLG2, OR2B8, KRT8P37,
RP11-481A20.8, KCNH8, ATP13A4, LRP1B, IGKV2D-10, FAM76B, TTLL8, TRHR, CLASP2, INPP5D, RP11-39H3.1, EFCAB6, BAGE2, RP11-51E20.1, VAMP4, EPPIN-WFDC6, FAM153A, PRDX2P4, CDR1, CNTN3, RP11-1J11.1, ABCA6, NANOGP2, WFDC3, SLC30A10,
PLA2G4E, LAMA2, TMPRSS11A, ANKRD11, CD180, OR8K1, RP11-551L14.8, TENM1, CNOT11, MAP2, MSLNL, POM121L14P, MAGEC3, INVS, CACNA1E, GXYLT1P2, KRT8P34, TEK, KB-1592A4.16, GRPEL2P1, FRY, CAPNS2, PRDM9, FTMT, ACSBG2,
RP11-312A15.1, CFAP61, DRC12, GRID2, LRFN1, PSD3, HYDIN, NBPF20, NBPF11, ATP8B4, PSPC1P1, RP11-1348G14.1, DHX40P1, RP11-213G2.1, CNTNAP3, LRRC4C, OR51K1P, AC019084.7, EEF1DP3, NBPF19, CTNNA3, VWC2L, RP11-341D18.2, CLEC18C, CRISP2,
PXDNL, RP11-574E24.3, UBR4, SMG1P4, CCR5, MPDZ, CSAD, NBPF12, LRRC37A2, USH2A, CNTN6, ZNF510, HNRNPCL1, FLT1, AC015688.3, OTOGL, SMG1P3, NBPF14, FAM153B, SVEP1, PHACTR1, ABCA5, ZNF804B, OR13D1, AC026348.1,
ZBBX, LRRC9, AMY2B, ZFHX4, ABCA13, LIPN, SSX3, NAIP, HYDIN2, CNTNAP5, RP11-435F17.3, DNAH9, CYP39A1, RP11-274B21.1, LRRTM3, CES5A, NBPF9, RPL24P8, HBD, NPIPA1, OR2A5, PDE4DIP, ADGRG7, OR56B2, ANK2,
CT55, SLC22A10, OR11H2, DNAH6, HFM1, ADCY10, FDPSP5, ADAM30, BMS1P1, LIPM, CSN1S1, SEMA5A, SLC9C2, DAO, ADGRV1, RP11-963H1.1, HTR1E, SPAG17, CR848007.2, LRRC37A4P, LRRC37A17P, LPA, RGPD8, NEDD1, TRAV14DV4
